Disease: hyperprolinemia type 2
Species: Mus musculus
Database: Alliance of Genome Resources disease annotations
Description: A hyperprolinemia that has material basis in homozygous or compound heterozygous mutation in the pyrroline-5-carboxylate dehydrogenase gene on chromosome 1p36.
Identifier: DOID:0080543
Synonyms: 1 alpha pyrroline-5-carboxylate dehydrogenase deficiency; 1-pyrroline-5-carboxylate dehydrogenase deficiency; deficiency of pyrroline-5-carboxylate reductase; HPII; hyperprolinemia type II; HYRPRO2
Parent terms: is a autosomal recessive disease; is a hyperprolinemia
Evidence codes: IEA electronic annotation; TAS traceable author statement

Associated genes (1):
- Aldh4a1 (aldehyde dehydrogenase 4 family, member A1): implicated, TAS (Aldh4a1<em1Dmro>) PMID:41832353 | implicated via orthology, IEA based on ALDH4A1 (Hsa), P5cdh1 (Dme)
